Organism: Mus musculus
Source: miEAA, miRWalk GO mature

microRNAs (7):
mmu-miR-16-5p mmu-miR-503-5p mmu-miR-541-5p mmu-miR-20a-5p mmu-miR-17-5p mmu-miR-15a-5p mmu-miR-135a-5p

microRNA set: GO0050803 regulation of synapse structure and activity
